Organism: Canis lupus familiaris
Source: Gene Ontology annotations
Aspect: biological process
Evidence codes: IBA biological aspect of ancestor; IEA electronic annotation

Genes annotated directly: involved in, IEA; IBA (6):
NIPA2 NIPAL3 NIPA1 NIPAL2 NIPAL4 NIPAL1

Genes annotated directly: involved in, IEA (6):
CNNM4, MRS2, SLC41A1, SLC41A2, SLC41A3, TRPM7

Further genes annotated to more specific terms (6):
CNNM2 MAGT1 SLC11A1 TRPM6 TUSC3 ZDHHC13

GO term: magnesium ion transport
The directed movement of magnesium (Mg) ions into, out of or within a cell, or between cells, by means of some agent such as a transporter or pore.
Identifier: GO:0015693
Parent terms: is a metal ion transport
Child terms with annotated genes: magnesium ion transmembrane transport (16)
